Organism: Homo sapiens
Source: miEAA, miRPathDB GO Biological process mature

microRNAs (1):
hsa-miR-516a-3p

microRNA set: urinary bladder development
